Organism: Xenopus tropicalis
Source: Gene Ontology annotations
Aspect: molecular function
Evidence codes: IEA electronic annotation

Genes annotated directly (1):
- sardh: enables, IEA

GO term: sarcosine dehydrogenase activity
Catalysis of the reaction: sarcosine + H2O + electron-transfer flavoprotein = glycine + formaldehyde + reduced electron-transfer flavoprotein.
Identifier: GO:0008480
Parent terms: is a oxidoreductase activity, acting on the CH-NH group of donors, flavin as acceptor
